# abnormal circulating complement protein level

Organism: Mus musculus
Source: Mouse Genome Informatics, Mammalian Phenotype annotations of single-gene genotypes

deviation from the normal levels of the serum proteins that act sequentially to allow for the direct killing of microbes, the disposal of immune complexes, and the regulation of other immune processes

Genes whose perturbation gives this phenotype (1):
- Lyn (Lyn proto-oncogene, Src family tyrosine kinase): Lyn<tm1Ard>/Lyn<tm1Ard> PMID:20512127

Further genes annotated to more specific terms (4):
Bsg, C1qtnf6, Cfh, Cfi

Identifier: MP:0010215
Parent terms: is a abnormal circulating protein level; is a abnormal complement protein level
Child terms with annotated genes: decreased circulating complement protein level (3); increased circulating complement protein level (1)
